# processesreview

Organism: Homo sapiens
Source: Harmonizome dataset GeneRIF Biological Term Annotations
Set type: biological term
Association: gene-biological term associations from literature-supported statements describing functions of genes
Measurement: association by literature curation

Genes (13):
- CTNNB1 (catenin beta 1)
- AMFR (autocrine motility factor receptor)
- MTOR (mechanistic target of rapamycin kinase)
- NPY (neuropeptide Y)
- DMBT1 (deleted in malignant brain tumors 1)
- PSEN1 (presenilin 1)
- KCNH2 (potassium voltage-gated channel subfamily H member 2)
- TCF7 (transcription factor 7)
- DISC1 (DISC1 scaffold protein)
- MIR21 (microRNA 21)
- PAK1 (p21 (RAC1) activated kinase 1)
- CHMP2B (charged multivesicular body protein 2B)
- SLC9A1 (solute carrier family 9 member A1)
